Organism: Caenorhabditis elegans
Source: GTRD 18.06 (part 2 of 2)
Method: at least one ChIP-seq meta-cluster of the factor in the promoter, -1000 to +100 bp from the transcription start site

Bound genes, continued:
alg-2, C48C5.t2, T01H3.3, C46C2.8, 21ur-3250, cest-24, fbxa-84, mog-4, C11G6.6, calu-2, Y51A2D.28, cec-3, toe-1, npr-23, ints-5, aco-1, zhit-3, K02D10.4, spl-2, K05F1.6, mrpl-23, rpt-1, svh-5, W09G10.t1, lron-10,
T23F2.11, hrpr-1, srh-16, C31H5.4, mrpl-15, C44B12.9, F11C1.12, mrps-31, F25F6.3, F09G2.14, ZK643.2, T24E12.13, pfd-3, F31B12.t1, F57A10.2, Y71G12B.35, itsn-1, 21ur-10291, F10E9.16, W03C9.9, mrpl-55, tag-280, isp-1, nhr-189, 21ur-7330,
taf-12, calm-1, W07G1.15, mig-5, C17H12.32, F41C6.11, F59A3.14, clsp-1, rcat-1, C01F6.15, eef-1A.1, mir-353, T26C11.t1, cpn-3, F09E10.10, dnj-16, Y37E11AL.3, rpt-2, mekk-3, sip-1, Y39G8B.2, Y59E1B.5, nhr-188, riok-2, T05A6.15,
F41D9.15, C16H3.6, C06B8.15, ZC504.15, pdp-1, H18N23.2, F29C4.t1, mccc-1, C16C8.t2, F17C8.10, sls-2.15, ostf-4, ugt-13, mbk-1, nsph-1.2, ZK20.10, 21ur-9319, ptr-6, sftb-1, dnj-5, tig-2, C41D11.3, R07E5.7, mex-1, sls-2.13,
nspa-9, act-3, snt-4, cec-1, R53.11, math-33, fbxc-19, dld-1, B0393.12, W04B5.5, spat-2, rict-1, szy-20, mpdu-1, mcd-1, F17H10.8, ZK632.9, C56A3.4, col-71, cua-1, F32E10.10, K04G2.15, T04C12.29, F46C8.16, nap-1,
kbp-4, T07A9.12, mrg-1, ccch-3, mir-65, pola-1, vars-1, acl-1, T09A5.15, F42A10.t2, ssb-1, B0285.3, 21ur-9098, C08B11.13, aip-1, lin-53, nduc-2, F57A8.1, Y43F8C.t6, F08G5.t1, T14B4.t1, F27C1.2, C13G3.6, K09E9.5, F46G11.t1,
T14B4.17, hpo-9, atg-9, tbcd-1, C52E4.7, nol-58, hil-2, dnj-19, dhhc-10, T28A11.2, K08E5.10, snpn-1, smu-1, Y32G9A.13, M7.12, C05H8.3, K07C5.11, pigb-1, T26A5.10, cert-1, thum-1, 21ur-2239, mrpl-45, K07C10.2, abhd-5.2,
T12A7.12, Y43E12A.6, ndub-3, F12D9.t2, C02F12.t1, lmtr-3, vps-28, K02G10.14, T06E8.2, fzo-1, DY3.11, C49G7.10, mom-1, ufm-1, nhr-9, 21ur-2771, seip-1, Y119D3B.12, emb-4, 21ur-2745, T07D3.12, gar-2, slc-36.4, 21ur-10734, K02F2.5,
ztf-9, C17H12.37, C45B11.8, ent-6, Y69A2AR.39, 21ur-15099, R53.4, lias-1, ZC412.t1, rad-54.L, F35D2.16, npp-13, C25F6.15, npp-3, mdt-9, R04B5.5, W03F9.1, F30H5.4, H06A10.t1, C14B9.t2, fipr-17, ints-4, pas-4, Y37E11C.3, wrm-1,
coa-3, syf-2, phf-14, erfa-1, rps-27, 21ur-97, W06H8.6, F22E5.9, 21ur-14817, W01H2.11, ntfc-1, pbs-7, ctg-1, ndus-8, R107.5, chd-7, C53A5.18, fat-3, gmn-1, F56F11.7, T13C5.6, sdz-1, T24B8.12, linc-153, H27M09.5,
F53C11.5, W01D2.9, Y47H9C.8, bet-2, sdhd-1, R04F11.11, M02B7.2, E01H11.t1, mcm-3, C04A2.11, Y39B6A.34, rund-1, ric-3, W06H8.17, 21ur-699, ZK512.8, F08B6.1, 21ur-12327, W03H9.2, C06A1.9, ztf-17, aps-1, F58D5.t1, R102.7, dbt-1,
C03A3.7, F53H4.6, 21ur-8297, spig-18, rbr-2, C34C12.9, Y55F3BR.15, W04A8.6, pqn-70, rha-1, vha-8, rbx-1, F10E9.5, ZK353.3, F09B12.5, B0361.13, ciao-2B, rab-7, vem-1, T27D12.10, T09B4.16, sec-62, ecps-1, 21ur-6749, nhr-215,
nhr-35, 21ur-3359, Y58A7A.5, F15G9.t2, nipa-1, his-24, K01A6.9, F32A11.1, R06F6.12, gyg-1, his-3, nucl-1, Y43F8C.3, slc-25A42, Y4C6B.3, Y17G7B.18, csq-1, T27A3.9, T24B8.22, R03E9.7, F41D9.t1, C16D9.11, pafo-1, mcu-1, C16D9.t2,
sri-19, srpa-68, F46F2.3, 21ur-6279, ttr-36, cyl-1, fan-1, 21ur-13480, rpb-6, rde-10, rps-28, 21ur-5956, F49H12.3, R13G10.5, R05G6.4, C41C4.11, 21ur-15068, H06A10.3, 21ur-3961, hsr-9, C54G4.16, atp-5, Y57E12AL.6, nhr-253, W04C9.4,
nfya-1, W08A12.2, 21ur-13751, Y73E7A.1, rga-8, ZC8.6, F59F5.9, hmgs-1, rbm-3.1, moe-3, B0041.9, T01B6.8, dnj-1, wee-1.3, mdt-18, gmpr-1, psf-2, eif-6, Y37A1B.330, lrpr-1, F17H10.1, emc-6, K04F10.3, rps-9, cyp-33A1,
T05H10.1, F54G8.7, C54E4.10, M01E5.t1, ZK287.7, pbs-3, M79.2, C15C6.3, F17H10.2, F21D5.7, evl-14, ZK418.5, T04D3.5, vps-37, T10B10.t1, fbxl-4, srd-10, clec-57, glr-6, ints-1, ldh-1, B0024.11, F55A11.10, copg-1, D1086.2,
cogc-3, Y25C1A.8, rae-1, Y57A10A.38, Y55F3BR.17, eif-2gamma, 21ur-6721, uri-1, sqv-3, nola-3, K08E7.t1, K04A8.t2, suds-3, mans-1, W01A8.2, C33G3.t2, F39B1.5, R02F11.2, T26H10.5, F40F11.5, 21ur-10250, K02A4.t1, cox-6C, F44B9.8, set-21,
F41B4.1, eef-1A.2, athp-1, ZK688.7, cox-5B, 21ur-4621, csb-1, eelo-1, nfm-1, D2021.6, nfi-1, lelo-4, arrd-4, ech-1.2, C02F5.15, 21ur-168, ttc-4, 21ur-11734, F36D4.5, tbb-6, K09F6.13, tatn-1, marc-6, prp-9, T23H2.3,
eif-3.J, F32B5.6, sorf-1, rpl-10L, C18D11.3, C08D8.6, K05G3.t1, nhr-78, ZK678.t1, 21ur-8907, epi-1, C30C11.14, F54B11.9, rsd-3, algn-14, K02G10.9, nhr-36, bca-1, sop-2, mmad-1, C17G10.11, sax-7, kvs-3, Y48C3A.25, ify-1,
rps-27A, C49F8.1, C07A12.9, hphd-1, Y37D8A.25, dhs-25, T25E4.3, nhr-1, rbg-2, nstp-6, 21ur-12492, cam-1, rplp-0, acer-1, tres-1, Y18D10A.3, F07F6.8, ZK899.t1, gbh-2, mtr-4, F33C8.7, cct-7, dph-3, atp-1, F19B2.5,
rpl-23A.2, rpl-3, scyl-1, nfx-1, tag-72, gob-1, C18G1.1, rpr-1, cts-1, Y41E3.459, Y47D3A.1, sup-5, cyc-1, krr-1, atp-3, Y24D9A.7, lin-46, cup-14, clik-1, pdi-1, mec-12, 21ur-12945, rpl-18A, M106.6, rsp-6,
zfp-3, rpoa-12, C16B8.t2, D1046.6, acl-5, Y56A3A.33, 21ur-7955, T03G6.6, sls-2.2, T20F10.2, ZK563.8, F44A2.t1, mfsc-1, Y37A1B.337, hsp-6, Y43F4A.t2, rab-14, apa-2, C01H6.4, xpo-1, rde-8, C53C7.t1, ceh-38, F08H9.11, sup-35,
21ur-2361, T21B4.18, rps-11, gbas-1, C53C7.6, rgr-1, 21ur-3987, moc-1, F41B4.3, C48C5.t1, F10C1.17, W03F9.2, rps-25, mlcd-1, C05G6.t1, tag-340, C15C7.12, T10B5.3, metl-1, pix-1, W01D2.3, ipla-3, eor-2, 21ur-4291, T28B11.14,
C02D5.2, W07G1.18, K01G5.10, ttc-7, srd-44, vps-39, Y32G9A.2, R04B5.6, C15H11.11, pole-1, 21ur-2786, C08F8.9, Y82E9BR.30, npp-8, 21ur-11438, pfd-5, 21ur-477, mir-264, dpy-23, rgs-5, ZK154.t5, lmd-1, 21ur-9939, Y54G11A.2, T22C1.6,
sec-61.B, 21ur-2296, lex-1, ttll-4, ZC247.6, mans-3, K07C10.6, pyk-2, C04G6.2, F41D9.t3, str-90, akap-17A, ZK546.20, K12H4.5, scpr-1, aagr-2, xbx-9, sir-2.1, ZK795.2, D2024.15, 21ur-2599, aman-2, rpl-35A, 21ur-409, C50F2.1,
T28B8.1, epg-9, C08E8.12, thoc-7, C01B10.9, hgo-1, C48C5.5, F55F3.t1, Y59A8B.24, T25D1.4, srpr-2.2, Y39B6A.t9, rbd-1, exo-1, tofu-1, C55A6.10, 21ur-13651, C14A11.9, rps-20, 21ur-8481, R01E6.19, W06H8.10, cdt-1, 21ur-14492, F28C6.11,
F39B2.14, asb-2, mrpl-18, D1007.20, catp-6, eif-3.B, K02F2.8, lgg-2, W05B2.8, rncs-1, srx-89, C03A3.2, T21B4.t1, ran-4, T06D8.9, Y43F8B.2, Y32H12A.8, F56H11.8, 21ur-7760, jmjc-1, F56F4.10, T27A1.1, sptl-3, fce-2, F22B7.t5,
K02A4.11, C55B6.6, F42D1.7, T28F4.1, pifk-1A, ric-7, Y7A9D.65, bath-42, T09F3.4, rps-4, fbxa-3, sde-2, F40E10.14, ifbp-1, F33C8.4, Y55F3BR.9, fbxa-146, C38C6.t1, C36F7.10, C02F4.10, spp-22, linc-167, prel-3, vig-1, Y4C6B.98,
W09C2.13, col-72, F55G7.1, elt-2, H06I04.12, pfn-2, ubc-7, 21ur-4913, pbs-2, ccm-3, smrd-1, Y24D9A.9, F15C11.4, D1054.19, immt-1, M01G5.1, F35H8.10, ZK1127.5, miga-1, F41D9.t2, taf-11.1, T19C4.11, W04D2.7, Y11D7A.10, 21ur-5024,
acy-1, linc-91, 21ur-2469, W06A7.11, F38E11.25, ugt-26, Y55F3AR.2, mif-3, C08D8.3, K06A9.3, Y52B11A.3, T19E7.29, K09F6.10, kcc-2, lin-35, H37A05.6, F09A5.11, C18A11.13, F01G4.6, H27M09.6, K11H3.t2, F14B4.4, ekl-4, Y55F3BR.19, mat-1,
rpt-3, F55F3.t2, farl-11, F56F3.11, F19C6.11, 21ur-14085, uggt-1, exos-2, eif-2Bdelta, 21ur-9614, ssup-72, F29C4.9, 21ur-7810, enu-3.1, sls-2.5, 21ur-5279, copd-1, Y71F9AL.21, 21ur-265, 21ur-12485, aakg-4, F44E7.5, tag-353, ZK617.11, cyp-33C6,
cpt-2, npp-12, ttr-37, ZK593.14, D1069.3, T27D12.8, sco-1, linc-22, C16C2.7, csn-1, spot-1, 21ur-6692, suco-1, F22E12.9, K09C8.11, ubc-3, Y46E12BL.9, snu-13, R04E5.9, 21ur-4138, tcer-1, C17G1.9, H09I01.4, nac-3, rnh-2,
elo-6, attf-2, K11D2.4, B0334.12, ZC443.4, 21ur-9574, F35B3.7, D1086.3, D1053.2, E03E2.t1, chch-3, 21ur-10581, clip-1, pdtf-1, pfd-4, apt-9, sod-2, C16C10.4, spcs-2, nhr-142, F38A5.2, rpb-12, 21ur-14516, Y57E12B.7, hsp-110,
vps-45, W10G11.t1, 21ur-3722, C39B10.5, oac-14, gfat-1, rbm-5, C32A9.6, F12F6.14, clu-1, K09C8.t1, sec-61.A, VF23B12L.1, mir-4934, linc-43, 21ur-5229, knl-2, ain-1, stn-1, F57G12.6, eif-2Bepsilon, D2023.1, B0432.10, nud-1, F40F9.15,
F02D10.12, R10E4.1, W01G7.4, sup-7, 21ur-15210, R03E1.t2, Y105C5B.19, F10C1.16, chca-1, mrpl-34, sms-2, folt-1, F57F5.t1, C10F3.15, gcc-1, cox-6A, nkb-3, R05G6.5, dpy-27, F59A6.11, T10B10.11, ndk-1, K11C4.6, tag-322, F21D12.3,
dhhc-11, F34H10.8, F17H10.t1, madf-11, acs-12, C24D10.47, nduf-9, 21ur-11631, F55F3.9, C06A6.2, gpr-158, swsn-4, hrpk-1, tag-278, C07E3.15, pelo-1, hrpf-2, H36N01.4, F18G5.6, sri-33, K06H7.7, C16D9.13, F54D8.7, dnj-13, 21ur-10649,
tts-1, 21ur-14926, K07A9.5, psf-1, C07A12.19, dph-2, F41A4.3, H35N09.2, W03C9.t1, ZC21.10, snr-4, M18.11, mrps-21, clec-104, cku-80, ZK546.18, W09D6.10, C25A1.16, lea-1, C01B9.6, 21ur-10481, oac-7, F54D5.9, eel-1, T01B6.9,
C45G9.2, ppm-2, 21ur-3510, F10C1.18, T06H11.18, 21ur-6358, nmt-1, rde-2, K02B9.9, C24H12.4, hgap-2, F12D9.5, aakb-2, his-37, W09C2.10, R12E2.18, 21ur-14804, mdt-22, T27B1.3, R08E3.6, ptl-1, C25A11.2, C24G6.12, 21ur-12279, mir-56,
col-144, D2023.12, srz-11, 21ur-13200, linc-92, cyc-2.1, aqp-9, K04D7.17, ergi-3, C54G4.7, ztf-7, dip-2, Y39A1A.28, T14G11.1, mir-53, pde-4, prp-40, mir-2213, K08B5.5, met-1, lim-9, sca-1, syf-3, fbxl-2, smy-3,
R74.11, F52H2.5, K07E3.4, ints-6, sir-2.2, rpc-1, cyp-33C4, nsf-1, F55A4.4, cyp-34A8, ugt-11, gpap-1, unc-85, atx-2, Y57G11C.1146, F53F8.5, D2096.14, prpf-4, elof-1, rpl-28, C05C10.3, arp-1, ufd-3, lmp-1, rpl-7A,
hrpl-1, mes-6, C42D8.t1, C14B9.13, xpo-7, C37C3.2, M70.5, R08D7.8, riok-1, 21ur-5237, C35B8.6, C02B4.t1, Y37B11A.3, C25G4.16, nhr-87, 21ur-12740, hpr-9, K09E2.3, 21ur-11359, F59A3.7, gsy-1, W04D2.14, meic-1, R08E3.3, cisd-1,
nhr-66, Y75B8A.31, M01F1.4, R102.15, F56F10.2, Y94H6A.3, cdc-48.2, ZK512.2, rnp-2, uba-5, T19A6.1, Y4C6B.t1, bop-1, imb-1, 21ur-9313, rnp-6, mrpl-47, Y37A1B.336, Y92H12A.8, etfb-1, srh-89, 21ur-7749, 21ur-6126, hinf-1, rpn-2,
gldr-2, unc-45, mir-2214, hsp-12.6, serp-1.2, F54D10.5, tag-196, K02D10.8, 21ur-14949, 21ur-1113, C04A11.5, K08E7.11, fkh-7, F54C9.12, C47E8.4, apb-1, C34F11.8, F31F7.6, F25B5.3, R02F11.3, kars-1, fcd-2, wip-1, idhg-1, C04E7.7,
21ur-4011, C26F1.3, sop-3, dnj-20, rfgp-1, rps-3, F02C12.3, pab-2, C30F12.2, F55H12.7, epg-7, T04C10.7, wdr-46, C04A2.t1, tbc-1, spd-5, rabx-5, rps-6, WBGene00195249, ZK285.2, grld-1, R05F9.14, 21ur-15077, gldi-2, M01E10.t1,
Y41D4A.7, nhr-25, ndua-7, K04C2.t3, M88.10, gid-1, zfr-1, 21ur-12080, F56F4.t2, C09D4.8, arv-1, let-607, linc-8, 21ur-13014, rpl-36, atf-6, F28H6.t6, sut-6, pbo-6, rps-5, C01C4.5, F14F7.t1, tbc-6, kvs-5, B0280.22,
21ur-6581, C14B9.10, C07E3.9, T06E8.3, Y54E10BR.2, ZK1067.t1, cld-1, rps-3A, eif-3.I, 21ur-6081, W01C9.6, F26A3.4, 21ur-12294, rpl-13, col-8, ZK643.9, his-31, cct-1, mstr-1, F42A10.t1, mboa-7, C26F1.13, set-26, Y38C1BA.1, egg-5,
T23F2.10, F02H6.t1, phf-34, C14F5.10, F47F6.13, F11A10.9, E01G4.3, nhr-79, 21ur-1974, zfp-1, C02F5.10, 21ur-5528, mrpl-49, lin-13, pir-2, scd-1, H32C10.97, pcn-1, 21ur-7600, tpa-1, C34F11.10, F25D7.9, eif-3.G, T10B9.12, C40H5.13,
nhr-104, arp-11, idha-1, eif-1.A, C14C10.8, R07E4.3, mir-4929, F59C12.t2, nmad-1, 21ur-4887, cyn-7, madf-8, 21ur-12324, gcy-33, clec-53, F45E1.4, R12G8.1, par-5, lec-5, 21ur-8604, W07E11.1, T05H10.8, W04C9.6, C05D2.13, crn-1,
fum-1, R04A9.t1, 21ur-5152, Y67D8A.7, ZC506.1, 21ur-926, 21ur-982, C32A9.2, 21ur-10079, K11H3.11, F19F10.11, C26B2.12, srw-7, R166.2, nhr-32, nhr-154, 21ur-6356, par-2, jnk-1, F12D9.7, rol-3, mpz-3, C02C6.6, ZK507.t1, tomm-20,
T25C12.8, F20D1.13, D1005.4, F14H8.10, mrpl-1, rbm-3.2, lst-5, C14B9.14, B0285.t1, calu-1, W05B5.1, rbf-1, Y71F9AL.9, unc-16, Y71G12B.37, lsm-1, Y23H5B.7, spd-2, F54E2.1, acs-2, F01G12.15, dlc-3, pfd-6, 21ur-6510, F43H9.5,
F31F7.1, sls-2.16, txt-5, otub-2, mir-54, rbm-12, 21ur-2459, spig-12, F38E11.11, mcrs-1, F46G11.19, R13H4.2, sec-12, F18C5.t1, sel-5, cyn-12, dnsn-1, clc-2, fkb-2, B0228.t1, F15E6.3, ZK512.4, ceh-21, set-16, K02A6.3,
cdc-6, cogc-4, rnt-1, Y54G2A.69, F22F7.7, mlk-1, glel-1, cebp-2, F58F6.10, 21ur-15257, F37C4.5, Y67D2.2, F14D12.10, 21ur-12852, T28C12.10, fubl-3, rgs-6, T04D3.t2, VC5.2, Y102E9.5, C16D9.6, D1005.10, rpl-11.2, pdi-6, pdi-3,
F54D5.18, T15B12.t1, adr-1, 21ur-12668, T16G1.9, egl-44, F08F3.12, ehs-1, usp-4, ipla-2, unc-73, rps-15, M163.12, cox-5A, T04D3.t4, gpa-12, ekl-1, nhx-5, F54E7.11, rpn-6.1, C30B5.2, F13A7.11, W06H8.16, T21G5.7, agt-2,
vps-33.2, Y71F9AL.19, mafr-1, pfs-2, dnj-11, C53B4.3, let-70, Y105C5A.1272, C47C12.8, Y41D4B.4, tub-2, malt-1, dpl-1, phip-1, Y50E8A.20, fbxa-24, ugt-50, pbs-1, trap-2, F23A7.t1, B0348.10, ubc-6, 21ur-2519, rbg-3, M57.t1,
21ur-3106, Y57E12B.8, C14F11.14, crh-1, ift-81, R12C12.6, plpp-1.2, F54E4.11, C16A3.11, 21ur-1581, ZK809.8, C30E1.9, ruvb-2, F08C6.10, bcl-7, atg-16.1, pek-1, ZC328.5, chmp-7, F14B8.t1, tiar-1, C41G11.18, zyg-11, mak-2, F48G7.4,
eelo-2, T04C10.8, pqn-42, ZK418.2, F01D4.5, pus-1, gpb-2, Y43F8C.22, 21ur-13858, K08F4.3, 21ur-865, rpl-7, hrg-2, M01E10.5, did-2, sup-46, W05F2.7, C36F7.23, vha-15, F56A8.3, 21ur-3718, C17B7.2, cyp-13A2, phaf-1, F54F11.6,
aka-1, Y55F3BR.t1, R08F11.4, inf-1, gpr-2, ZK418.10, tbc-14, gei-6, F55D12.1, K08B12.7, hrpa-1, 21ur-7809, marb-1, Y54G9A.7, R06C1.4, nhr-56, Y105C5A.1268, 21ur-14662, rpb-8, F02E9.1, let-754, F33E2.12, C39E9.12, C09H10.11, VF15C11L.2,
nspe-8, K08D10.13, R10E11.9, 21ur-333, knl-3, R12B2.7, cyk-3, B0205.9, nog-1, T22A3.11, dnj-9, adm-2, npp-7, F53B3.8, 21ur-4615, nlp-29, F10G7.9, ZC13.1, C34C12.2, rpl-6, sta-2, sup-6, nasp-2, 21ur-2298, ZC443.8,
21ur-14053, git-1, C29F5.1, romo-1, lin-40, mir-66, nbet-1, cap-2, uggt-2, dsh-1, H40L08.1, cids-2, F59C12.10, 21ur-12200, W07E11.7, swt-4, ZK795.3, srv-7, T21B10.8, R06C1.10, F17C11.15, ran-5, tag-266, mib-1, rpl-5,
F53H4.4, dad-1, snx-3, B0207.6, lron-8, mrps-18B, F19C7.8, C53C7.t3, F11A10.6, mcm-5, C17D12.17, F32B5.9, F28C10.3, F58E6.17, H09I01.2, ZK899.9, 21ur-8200, K11H12.13, spn-4, symk-1, linc-44, dnbp-1, knl-1, ent-2, tra-4,
rpn-11, rps-23, pabp-2, C03B1.16, tasp-1, WBGene00010429, ZK84.14, timm-23, ucr-1, Y79H2A.13, F41D3.16, R03E1.5, Y77E11A.16, 21ur-1796, C40H5.t1, WBGene00021803, C01A2.4, F27C1.17, nipi-3, irx-1, spin-4, lin-39, F53E10.6, Y53C12A.3, 21ur-8660,
mir-47, 21ur-7094, linc-108, F59C12.t3, 21ur-9975, 21ur-6602, C33A11.2, sup-17, snrp-3, T06C12.16, ndua-13, agxt-1, mir-52, patr-1, K07H8.14, 21ur-6489, 21ur-1020, F46C8.17, F08C6.13, F25H9.7, ymel-1, grp-1, T23H4.t1, T14F9.t1, hpo-11,
T23G11.11, exoc-7, eif-1, T10G3.3, rpl-32, C01G12.7, Y57G11C.5, R13A5.16, C17H12.11, T26C11.10, C25D7.18, prp-19, C27C12.1, tyr-3, tufm-2, msra-1, 21ur-2830, C44B7.11, linc-107, Y34B4A.15, T10C6.15, B0198.10, larp-1, 21ur-9242, mrpl-35,
21ur-11410, C24F3.2, sar-1, 21ur-5495, C37C3.9, cyp-29A4, his-4, ZK1067.10, Y47H9C.14, btb-14, F47B7.2, 21ur-15419, F01G4.4, ifet-1, gakh-1, cyp-25A4, pph-5, F56F3.10, Y71H2AM.20, chtb-3, K11D5.2, T22F7.t1, 21ur-8003, M02F4.t2, slc-30A9,
21ur-9826, R01H5.2, C18A11.t1, Y71H2AM.3, 21ur-11966, H06I04.8, anmt-3, linc-60, epn-1, K07C5.13, ugt-9, bpnt-1, Y54G11A.7, npp-5, B0035.3, wapl-1, D1086.1, Y87G2A.18, F09B9.t1, T04F8.t1, nurf-1, tftc-1, Y41C4A.23, plp-1, F41H10.4,
F27C1.16, K06A4.t1, 21ur-3901, 21ur-7385, ahsa-1, ins-21, vha-12, C29F7.2, C44C11.3, allo-1, eef-1B.1, C07B5.8, lep-2, pig-1, 21ur-6404, C09H10.5, suox-1, F42A10.12, dcaf-1, thoc-3, C01B10.48, vha-1, spt-16, 21ur-6736, M02F4.t1,
fkb-6, T10B10.t2, sgt-1, R05H5.3, atp-4, Y7A9D.t2, F31B12.6, nduv-3, D1046.11, sap-140, mca-2, F40F8.11, bmy-1, myrf-2, F22D6.8, nhr-15, Y69E1A.15, ZK1321.4, C29E4.12, tmem-107, hex-3, C05D11.13, his-68, rps-26, arrd-18,
F38E1.6, ost-1, B0379.7, 21ur-4512, R11B5.t2, C27H5.9, atad-3, Y48B6A.21, F09A5.3, F47G4.13, K04F10.1, linc-166, 21ur-9318, ngat-1, K02A4.9, Y73C8B.2, imp-2, R04F11.2, nssp-49, sup-39, lin-28, M110.3, R144.16, perm-3, B0393.10,
F53B7.13, F07C3.14, ugt-63, npp-14, linc-103, snr-2, 21ur-3542, hsp-3, C04E7.t1, snx-13, mup-2, swsn-3, snf-10, ints-8, F23C8.13, pqn-59, ZK637.6, F13C5.2, W01A11.7, ril-1, T08B6.64, lgg-3, K08E7.12, R04F11.8, vdac-1,
bra-1, Y57G11C.1136, nhr-255, lec-1, F44A2.10, ints-2, 21ur-967, srpr-1.1, ptr-24, fem-2, rsa-2, M28.13, C27B7.7, cash-1, pole-4, F25D1.11, C52B9.15, osm-10, dlc-1, F01G12.t1, R102.1, ced-9, Y43F4A.5, Y34B4A.7, btbd-10,
21ur-8573, sws-1, T19H5.4, 21ur-14724, hrg-1, F35H12.1, zip-1, T21B4.19, rpn-9, 21ur-12013, ZK484.9, W02D3.4, F35A5.8, F15B9.t1, ZK816.8, 21ur-14025, F49D11.t2, swsn-7, pnpt-1, F59C12.9, H10D18.1, flp-23, epg-8, unc-112, nhr-57,
F58B3.6, prx-19, K11H12.12, 21ur-15385, lin-54, wht-3, C27B7.6, W09G10.t3, ddp-1, C08F8.13, 21ur-7899, taf-8, Y39A1A.21, ugt-18, ZK688.10, Y71A12B.31, T18D3.1, rpl-10a, 21ur-6742, rfc-4, spds-1, pah-1, acs-17, nhr-26, 21ur-9628,
tmbi-4, dnj-22, lis-1, nssp-71, eef-1G, 21ur-863, K11D12.13, Y67D8A.6, R53.9, dpm-3, R186.3, Y53C12B.7, F22D6.9, 21ur-3838, T09B4.5, T09B4.t1, alh-12, jkk-1, copz-1, ech-4, pcm-1, 21ur-4612, rpl-37.1, F55A3.7, Y39B6A.5,
F13G3.10, C10C6.8, daf-41, Y57E12B.5, cls-2, C14F11.29, his-6, W01D2.7, 21ur-13468, Y54E10A.10, col-63, F55F8.3, rpl-41.2, F21C3.t1, kle-2, uev-1, F54D8.6, wts-1, oga-1, C01G8.10, rpl-31, F39B1.t1, F26G1.1, 21ur-1645, Y87G2A.1,
F08B6.7, M7.15, K07C5.3, sdc-2, oatr-1, nfyc-1, 21ur-6284, tbck-1, dhs-2, 21ur-3500, R12E2.13, F25D7.11, cpg-8, trap-3, 21ur-14858, B0303.4, srh-17, ndrr-2, eif-3.C, H04D03.5, 21ur-3995, usp-14, baf-1, prcc-1, 21ur-8703,
21ur-6072, vps-36, nhr-50, him-4, dhs-9, R11.t1, Y71G12B.30, lid-1, T26C11.9, nhr-85, hxk-3, cyn-1, T09B4.14, num-1, W09B6.4, T20B12.12, crt-1, 21ur-12242, F46B6.15, rpn-13, C36E8.11, K07A1.20, 21ur-1815, C18B12.9, elb-1,
trr-1, snap-1, srw-145, nhr-196, C50E3.5, nhr-214, F22D6.14, cdt-2, pas-3, F32D8.13, ZK637.14, tag-123, R04D3.t2, mrt-2, C15F1.15, nhr-97, ugt-64, srdf-3, Y71H2AM.6, F19B10.1, vbh-1, C04A2.16, rfgp-2, pptr-2, T25B6.t2,
nhr-167, W06B11.9, mir-8201, 21ur-11941, tsr-2, atg-18, VW02B12L.t1, nifk-1, C29E4.15, C23G10.7, vps-24, Y71F9AR.2, 21ur-12530, 21ur-6659, lit-1, F35G12.7, fahd-1, E04F6.6, cul-4, hyls-1, K07C10.t1, DL2.1, K04C2.t1, 21ur-12119, 21ur-9475,
21ur-12231, F59C12.7, K02D10.1, asg-2, F44E7.4, rpl-29, kup-1, K02A4.4, btf-1, 21ur-3895, F10G7.5, slc-25A51, unc-80, ZK593.13, mesp-1, hxk-2, nuaf-1, mog-3, gfm-1, 21ur-9063, C04A11.t1, ZK596.2, nosr-1, gtsf-1, C35C5.9,
C05D2.17, C55B6.1, misc-1, ZC504.11, C18A3.12, C26E6.16, mdt-19, W03C9.5, K02E7.6, F08G2.13, mrps-17, utp-20, F52H2.t1, pch-2, hpr-17, T06F4.7, T26G10.1, 21ur-14338, B0496.12, ddx-17, F43A11.8, lin-5, H06I04.13, Y39B6A.37, T04F8.15,
drn-1, F47B10.11, nhr-206, F22E5.21, M04F3.4, Y43F4A.6, Y65B4BR.10, C44B7.t1, Y37E3.20, sam-4, rps-17, rme-1, zipt-9, ahcy-1, H14A12.8, 21ur-7304, F48E8.8, Y110A2AL.t2, B0350.t1, lin-49, Y71G12A.4, T24E12.12, 21ur-12719, mma-1, atg-16.2,
VW02B12L.2, W02H5.2, hil-7, F15G9.8, calf-1, F13B12.1, 21ur-5389, unc-105, K07B1.7, Y41D4A.4, C27D6.14, rpl-12, C10F3.16, Y66D12A.7, atn-1, C42D4.13, rbmx-2, cbpl-1, C24G6.10, ekl-5, Y105C5B.t1, inx-13, Y59A8B.37, 21ur-2216, lec-4,
B0457.4, 21ur-2187, toc-1, F09E10.14, fbxa-90, Y49F6B.2, R11E3.1, T23G4.127, cmtr-1, F40E3.5, F16G10.6, T12A7.6, ast-1, F25E5.1, sta-1, sre-42, ttr-16, lpd-7, mir-1, metl-2, mbf-1, 21ur-3741, F11H8.6, F17C11.4, F53F8.10,
cyn-4, R06C1.8, kgb-1, R08D7.4, sym-3, panl-2, dnj-14, C52E2.2, F33G12.t1, F32A6.12, col-166, epg-5, 21ur-12748, dli-1, nduf-11, vnut-1, xbx-6, C27H6.5, scc-2, klc-1, C24H11.2, nssp-64, T07F12.1, 21ur-8835, zwl-1,
rfl-1, Y37A1B.t1, sri-5, ufc-1, 21ur-13391, ints-9, F46F2.12, 21ur-9533, fbxc-23, rbc-2, F56C3.t1, sqd-1, K08D12.3, Y69E1A.12, 21ur-11542, F47G6.t1, mrps-35, dhs-11, nhr-119, M03C11.3, rsu-1, 21ur-12773, memb-1, alh-9, F25F6.4,
F13G3.6, eas-1, dvc-1, ugt-20, ppgn-1, C28A5.7, hst-1, ZC455.t1, snrp-40.1, T04F8.2, Y23H5B.10, F54C9.17, 21ur-13544, Y41C4A.17, B0491.6, hmg-6, sec-15, syd-2, pdr-1, 21ur-6715, fipp-1, emre-1, 21ur-1572, F57B10.17, K04C2.10,
cbp-1, snx-1, W06H8.14, Y55F3BR.6, 21ur-79, C54H2.10, let-630, glo-4, mir-55, 21ur-11235, trpp-9, bag-1, twk-5, C09G1.2, F58B4.10, T03G11.12, famh-136, dpy-22, C09G9.1, lin-9, 21ur-4225, B0523.6, lem-2

Factor: nhr-71 (Nuclear hormone receptor family member nhr-71)
